Organism: Macaca mulatta
Source: Gene Ontology annotations
Aspect: cellular component
Evidence codes: IEA electronic annotation

Genes annotated directly (2):
- RACK1 (receptor for activated C kinase 1): part of, IEA
- ERN1 (endoplasmic reticulum to nucleus signaling 1): part of, IEA

GO term: IRE1-RACK1-PP2A complex
A protein complex consisting of IRE1 (Inositol-requiring enzyme-1), RACK1 (Receptor of activated protein kinase C 1, GNB2L1) and PP2A (protein phosphatase 2A). RACK1 acts as an adaptor to bridge an interaction between IRE1 and PP2A.
Identifier: GO:1990630
Parent terms: is a protein-containing complex
